Organism: Homo sapiens
Source: Enrichr library Rare Diseases GeneRIF ARCHS4 Predictions
Set type: genes associated with a disease
Resource: https://www.ncbi.nlm.nih.gov/gene/about-generif

Genes (200):
AC018755.18, ACSL1, ADAM8, ADCY7, ADGRE1, ADGRE2, ADGRE5, AKNA, ALOX5, AOAH, AP5B1, APBB1IP, APOBEC3A, APOBR, AQP9, ARAP1, ARHGAP25, ARHGAP27, ARHGAP30, ARHGAP45, ARHGAP9, ARRB2, BACH1, BTN3A1, C5AR1,
CASP4, CCDC88B, CCR1, CD300LB, CD48, CD53, CDC42SE1, CEACAM3, CFP, CHST11, CLEC4E, CLEC7A, CORO1A, CPPED1, CR1, CSF2RB, CTSS, CYBB, CYTH1, CYTH4, DDX60L, DOCK2, DOCK8, DOK3, DPEP2,
DTX3L, ELF4, EVI2B, FCGR2C, FERMT3, FGL2, FGR, FMNL1, FPR1, FPR2, FYB1, GBP2, GLT1D1, GMIP, GPSM3, HCK, HCLS1, HK3, HLA-A, HLA-B, HLA-E, HRH2, ICAM3, IKZF1, IL10RA,
IL17RA, IL6R, IRAK3, IRF1, IRF5, ITGAM, ITGAX, JAK3, JAML, LAPTM5, LCP1, LCP2, LILRA1, LILRA2, LILRA6, LILRB1, LILRB2, LILRB3, LITAF, LRRC25, LSP1, LYN, MBNL1, MCL1, MEFV,
MOB3A, MPEG1, MX2, MXD1, MYO1F, MYO1G, MYO9B, NADK, NAMPT, NBEAL2, NCF1, NCF1B, NCF1C, NCF2, NCF4, NCKAP1L, NCOA4, NFAM1, NFKB2, NLRC4, NLRC5, OAS2, OSCAR, P2RY13, PARP14,
PARVG, PIK3AP1, PIK3CD, PIK3CG, PIK3R5, PILRA, PLBD1, PLCB2, PLEK, PPP1R18, PRKCD, PSTPIP1, PTAFR, PTK2B, PTPN6, PTPRC, PTPRE, R3HDM4, RAC2, RASGRP4, RASSF2, RASSF5, RELT, RHOG, RIN3,
RIPOR2, RNF149, RNF19B, RPS6KA1, SAMSN1, SELL, SELPLG, SIGLEC14, SIGLEC5, SIGLEC9, SIRPB1, SIRPB2, SLC11A1, SLC12A6, SMAP2, SP100, SP110, SPI1, SSH2, STAT6, STK4, STK40, STX11, STXBP2, TAGAP,
TAP1, TBXAS1, TCIRG1, THEMIS2, TLR1, TLR2, TLR4, TLR6, TLR8, TMEM140, TMEM71, TNFAIP2, TNFRSF1B, TNIP1, TREM1, TREML2, TREML3P, TRIM22, TRIM25, VASP, VAV1, VNN2, VSIR, WAS, WIPF1

Gene set: SAPHO syndrome
